Organism: Homo sapiens
Source: Enrichr library Rummagene transcription factors
Set type: gene sets mined from supplementary tables of open-access papers
Resource: https://rummagene.com/

Genes (52):
PRSS2, NEFL, ZNF267, ANXA2, PRSS3, RPS18, SRGAP1, KRT6A, KRT1, INA, EPB41L3, VIM, ILF3, EML4, PML, KRT6C, ANXA2P2, ATP5F1A, LRPPRC, ZNF836, KRT6B, EDIL3, ADNP, PRPH, SND1,
ACTB, ZNF841, ANK2, H2AC7, CTNNB1, TRIM21, TUBA1A, SPTBN1, SPTAN1, PRDX2, PRSS3P2, PRSS1, GTF2I, CTNNA2, PRR12, CHD8, TUBB3, ACTR2, RPS20, TUBB, NEFM, DYNC1H1, HSPA9, GSTP1, KRT9,
HNRNPA2B1, RPL29

Gene list: PMC10025425-mmc3.xlsx-ADNP CNCR2-gene ADNP
Study: PMC10025425
